# negative regulation of macrophage fusion

Organism: Rattus norvegicus
Source: Gene Ontology annotations
Aspect: biological process
Evidence codes: ISO sequence orthology

Any process that stops, prevents, or decreases the frequency, rate or extent of macrophage fusion.

Genes annotated directly (2):
- Stat1 (signal transducer and activator of transcription 1): acts upstream of or within, ISO
- Stat4 (signal transducer and activator of transcription 4): acts upstream of or within, ISO

Identifier: GO:0034240
Parent terms: is a regulation of macrophage fusion; is a negative regulation of syncytium formation by plasma membrane fusion
Regulates: negatively regulates macrophage fusion
